pancreatic ductal carcinoma
Mus musculus, Rat Genome Database disease ontology annotations

A pancreatic carcinoma located in the pancreatic duct.

Identifier: DOID:3587
Synonyms: ductal carcinoma of the pancreas; duct cell carcinoma of the pancreas; malignant neoplasm of duct of Wirsung; Pancreas Duct-Cell Carcinoma; Pancreas Duct-Cell Carcinomas; pancreatic ductal carcinomas
Parent terms: is a pancreatic carcinoma; is a Ductal Carcinoma
Child terms with annotated genes: pancreatic ductal adenocarcinoma (36)
Evidence codes: EXP inferred from experiment; IDA direct assay; IEP expression pattern; IMP mutant phenotype; ISO sequence orthology

Genes annotated directly (104):
- Slc2a2 (solute carrier family 2 (facilitated glucose transporter), member 2): IEP PMID:19252908
- Cckar (cholecystokinin A receptor): ISO PMID:12851875; ISO PMID:9239407
- Cckbr (cholecystokinin B receptor): ISO PMID:12851875
- Jag2 (jagged 2): ISO from CTD PMID:19208345
- Tsc2 (TSC complex subunit 2): severity, ISO PMID:16213898
- Tgfb1 (transforming growth factor, beta 1): disease progression, ISO PMID:16101174
- Pms1 (PMS1 homolog 1, mismatch repair system component): ISO PMID:15856462
- Igf1 (insulin-like growth factor 1): IDA PMID:20098680
- Vegfa (vascular endothelial growth factor A): ISO from CTD PMID:17481528
- L1cam (L1 cell adhesion molecule): severity, ISO PMID:20162456
- Fscn1 (fascin actin-bundling protein 1): disease progression, ISO PMID:12109856
- Calr (calreticulin): ISO PMID:15289361
- Mapk3 (mitogen-activated protein kinase 3): treatment, ISO PMID:20179210
- Smad4 (SMAD family member 4): disease progression, ISO PMID:15173084
- Rnf2 (ring finger protein 2): IEP PMID:19585519
- Hdac1 (histone deacetylase 1): disease progression, ISO PMID:19424621
- Dnmt3b (DNA methyltransferase 3B): disease progression, ISO PMID:22919364
- Mgmt (O-6-methylguanine-DNA methyltransferase): ISO PMID:9393761 | susceptibility, ISO PMID:16844323
- Yeats2 (YEATS domain containing 2): ISO from CTD PMID:34686948
- Cbx7 (chromobox 7): disease progression, ISO PMID:20185297
- Arg2 (arginase type II): ISO from CTD PMID:23424623
- Adam9 (ADAM metallopeptidase domain 9): disease progression, ISO PMID:14997207
- Cldn4 (claudin 4): ISO PMID:15693851
- Osm (oncostatin M): ISO from CTD PMID:24979617
- Mir873a (microRNA 873a): ISO from CTD PMID:30654191
- Cdk6 (cyclin dependent kinase 6): treatment, ISO PMID:24389175
- Met (met proto-oncogene, receptor tyrosine kinase): ISO PMID:7866999
- Hspa1a (heat shock protein family A (Hsp70) member 1A): ISO from CTD PMID:17234771
- Muc4 (mucin 4): ISO PMID:12657964 | disease progression, ISO PMID:16049287
- Hspa1b (heat shock protein family A (Hsp70) member 1B): ISO from CTD PMID:17234771
- Vhl (von Hippel-Lindau tumor suppressor): ISO PMID:19065635
- Muc1 (mucin 1, transmembrane): ISO PMID:14681945 | disease progression, ISO PMID:18713982; ISO PMID:19109152
- Tymp (thymidine phosphorylase): disease progression, ISO PMID:19760965
- Mdm2 (MDM2 proto-oncogene): onset, ISO PMID:19752772 | severity, ISO PMID:15810085
- Nme1 (NME/NM23 nucleoside diphosphate kinase 1): ISO PMID:17492507
- Bmi1 (Bmi1 proto-oncogene, polycomb ring finger): IEP PMID:19585519; ISO PMID:19585519
- Cdkn1a (cyclin dependent kinase inhibitor 1A): disease progression, ISO PMID:17671118
- Kdm2b (lysine (K)-specific demethylase 2B): severity, ISO PMID:23321669
- Men1 (multiple endocrine neoplasia 1): ISO PMID:19170121
- Mmp2 (matrix metallopeptidase 2): severity, ISO PMID:17377415
- Pparg (peroxisome proliferator activated receptor gamma): disease progression, ISO PMID:19396032
- Heatr1 (HEAT repeat containing 1): treatment, ISO PMID:26676747
- Jag1 (jagged 1): ISO from CTD PMID:19208345
- Agtr1a (angiotensin II receptor, type 1a): ISO from CTD PMID:17481528
- Igf1r (insulin-like growth factor I receptor): ISO PMID:14506643; ISO PMID:14627343
- Hey2 (hairy/enhancer-of-split related with YRPW motif 2): ISO from CTD PMID:19208345
- Cdkn2a (cyclin dependent kinase inhibitor 2A): ISO from CTD PMID:24986516
- Ndrg1 (N-myc downstream regulated gene 1): ISO from CTD PMID:16778198
- Ace2 (angiotensin converting enzyme 2): ISO PMID:19212105
- Palld (palladin, cytoskeletal associated protein): ISO PMID:17404500
- Muc3a (mucin 3A, cell surface associated): disease progression, ISO PMID:12657964
- Notch1 (notch 1): IMP PMID:19028876; IMP PMID:20484026; ISO from CTD PMID:19208345
- Nfe2l2 (nuclear factor, erythroid derived 2, like 2): ISO from CTD PMID:21489257
- Fgf2 (fibroblast growth factor 2): ISO PMID:18704599 | disease progression, ISO PMID:12717266
- Agr2 (anterior gradient 2): ISO PMID:19609859
- Anxa8 (annexin A8): ISO PMID:18223320
- Adam8 (a disintegrin and metallopeptidase domain 8): disease progression, ISO PMID:17979891
- Dtx4 (deltex 4, E3 ubiquitin ligase): ISO from CTD PMID:19208345
- Hes1 (hes family bHLH transcription factor 1): ISO from CTD PMID:19208345
- Kras (Kras proto-oncogene, GTPase): ISO from CTD PMID:25347530
- Stk11 (serine/threonine kinase 11): ISO from CTD PMID:26887594
- Msln (mesothelin): ISO PMID:12874021; ISO from CTD PMID:14576474 | disease progression, ISO PMID:19818733
- Rela (Rela proto-oncogene, NFKB subunit): ISO from CTD PMID:34686948
- Fasl (Fas ligand): ISO PMID:10547193; ISO PMID:15375495
- Muc5b (mucin 5, subtype B, tracheobronchial): ISO PMID:7657125
- Rxra (retinoid X receptor alpha): severity, ISO PMID:19396032
- Egf (epidermal growth factor): disease progression, ISO PMID:18505086
- Il4 (interleukin 4): ISO PMID:17942922
- Alb (albumin): disease progression, ISO PMID:19011933
- Map3k7 (mitogen-activated protein kinase kinase kinase 7): ISO from CTD PMID:34686948
- Notch4 (notch 4): ISO from CTD PMID:19208345
- Apoc1 (apolipoprotein C-I): ISO PMID:15876873
- Hey1 (hairy/enhancer-of-split related with YRPW motif 1): ISO from CTD PMID:19208345
- Gpnmb (glycoprotein (transmembrane) nmb): ISO from CTD PMID:24979617
- Tgfbr2 (transforming growth factor, beta receptor II): IMP PMID:17114585 | disease progression, ISO PMID:10547197
- Ptgs2 (prostaglandin-endoperoxide synthase 2): IMP PMID:18670639
- Mir142 (microRNA 142): ISO from CTD PMID:29844410
- Gstp1 (glutathione S-transferase, pi 1): ISO PMID:12488200; ISO PMID:16537562 | resistance, ISO PMID:17265526
- Pax6 (paired box 6): ISO PMID:17849422
- Anxa5 (annexin A5): ISO PMID:19488907
- Ace (angiotensin I converting enzyme): ISO PMID:17481528
- Krt7 (keratin 7): disease progression, ISO PMID:19260470
- Mmp9 (matrix metallopeptidase 9): ISO PMID:18706098; ISO PMID:20332475
- Ins2 (insulin II): ISO PMID:19571666
- Thbs1 (thrombospondin 1): ISO PMID:19065635 | disease progression, ISO PMID:12429967
- Kitl (kit ligand): ISO from CTD PMID:24979617
- Tmprss3 (transmembrane protease, serine 3): ISO PMID:14695172
- Cxcl11 (chemokine (C-X-C motif) ligand 11): ISO from CTD PMID:24979617
- Mcm7 (minichromosome maintenance complex component 7): ISO PMID:15548371
- 2200002D01Rik (RIKEN cDNA 2200002D01 gene): ISO from CTD PMID:35142956
- Anxa2 (annexin A2): ISO PMID:16450333 | disease progression, ISO PMID:19260470
- Cd40 (CD40 antigen): IDA PMID:21436454; ISO PMID:20976171 | treatment, ISO PMID:23983255
- Dtx1 (deltex 1, E3 ubiquitin ligase): ISO from CTD PMID:19208345
- Dnmt1 (DNA methyltransferase 1): ISO from CTD PMID:29844410 | disease progression, ISO PMID:19424621
- Serpina1e (serine (or cysteine) peptidase inhibitor, clade A, member 1E): ISO PMID:12488200
- Ntrk3 (neurotrophic tyrosine kinase, receptor, type 3): ISO PMID:10209957 | disease progression, ISO PMID:11295066
- Ccnd1 (cyclin D1): severity, ISO PMID:17420962
- Smo (smoothened, frizzled class receptor): ISO PMID:16826192
- Notch3 (notch 3): ISO from CTD PMID:19208345
- Zzz3 (zinc finger, ZZ domain containing 3): ISO from CTD PMID:34686948
- Il4ra (interleukin 4 receptor, alpha): ISO PMID:17942922
- Trp53 (transformation related protein 53): EXP from CTD PMID:29844410
- Muc5ac (mucin 5, subtypes A and C, tracheobronchial/gastric): ISO PMID:7657125 | disease progression, ISO PMID:10227724
- Nos2 (nitric oxide synthase 2, inducible): IMP PMID:12660813

Further genes annotated to more specific terms (31):
Mapk8 Got1 Pik3r2 Pgf Mir155 Ikbkb Tgfbr1 Smad2 Vegfd Vnn1 Cd59b S100a8 Cfhr2 Ptprm Hspa8 Ptprb Pik3cg Tgfb3 Cdk4 Fubp1 E2f1 Rala Foxm1 Rac1 Akr7a5
Brca1 Glipr2 Mir494 Apc Tgfb2 Pld1
